Set: Human parechovirus proteinase 3C (picornain 3C) (gene: polyprotein)
Species: Homo sapiens
Database: Enrichr library Virus-Host PPI P-HIPSTer 2020
Set type: human proteins that interact, or are predicted to interact, with a virus or viral protein
Resource: http://phipster.org/

Genes (14):
- YWHAB (tyrosine 3-monooxygenase/tryptophan 5-monooxygenase activation protein beta)
- YWHAE (tyrosine 3-monooxygenase/tryptophan 5-monooxygenase activation protein epsilon)
- ATM (ATM serine/threonine kinase)
- YWHAQ (tyrosine 3-monooxygenase/tryptophan 5-monooxygenase activation protein theta)
- STAT3 (signal transducer and activator of transcription 3)
- YWHAH (tyrosine 3-monooxygenase/tryptophan 5-monooxygenase activation protein eta)
- EP300 (EP300 lysine acetyltransferase)
- FN1 (fibronectin 1)
- STAT1 (signal transducer and activator of transcription 1)
- YWHAZ (tyrosine 3-monooxygenase/tryptophan 5-monooxygenase activation protein zeta)
- SFN (stratifin)
- YWHAG (tyrosine 3-monooxygenase/tryptophan 5-monooxygenase activation protein gamma)
- GRB2 (growth factor receptor bound protein 2)
- SRC (SRC proto-oncogene, non-receptor tyrosine kinase)
